Gene set: GOBP_TYROSINE_PHOSPHORYLATION_OF_STAT_PROTEIN
Species: Homo sapiens
Database: MSigDB 2026.2.Hs, GO biological process
Description: tyrosine phosphorylation of STAT protein
Exact source: GO:0007260

Members (40):
- ARL2BP (ARF like GTPase 2 binding protein)
- CNOT7 (CCR4-NOT transcription complex subunit 7)
- CNTF (ciliary neurotrophic factor)
- CSF1R (colony stimulating factor 1 receptor)
- CTF1 (cardiotrophin 1)
- ERBB4 (erb-b2 receptor tyrosine kinase 4)
- FER (FER tyrosine kinase)
- FGFR3 (fibroblast growth factor receptor 3)
- FLT3 (fms related receptor tyrosine kinase 3)
- HES1 (hes family bHLH transcription factor 1)
- IFNG (interferon gamma)
- IFNL1 (interferon lambda 1)
- IFNL4 (interferon lambda 4 (gene/pseudogene))
- IL10 (interleukin 10)
- IL10RA (interleukin 10 receptor subunit alpha)
- IL10RB (interleukin 10 receptor subunit beta)
- IL12A (interleukin 12A)
- IL13 (interleukin 13)
- IL13RA1 (interleukin 13 receptor subunit alpha 1)
- IL15 (interleukin 15)
- IL18 (interleukin 18)
- IL20 (interleukin 20)
- IL21 (interleukin 21)
- IL2RG (interleukin 2 receptor subunit gamma)
- IL31RA (interleukin 31 receptor A)
- IL4 (interleukin 4)
- IL4R (interleukin 4 receptor)
- IL7 (interleukin 7)
- IL7R (interleukin 7 receptor)
- JAK2 (Janus kinase 2)
- JAK3 (Janus kinase 3)
- KIT (KIT proto-oncogene, receptor tyrosine kinase)
- OSM (oncostatin M)
- PARP14 (poly(ADP-ribose) polymerase family member 14)
- PARP9 (poly(ADP-ribose) polymerase family member 9)
- PIBF1 (progesterone immunomodulatory binding factor 1)
- PTK6 (protein tyrosine kinase 6)
- PTPN2 (protein tyrosine phosphatase non-receptor type 2)
- TNFRSF18 (TNF receptor superfamily member 18)
- TNFSF18 (TNF superfamily member 18)
